Organism: Drosophila melanogaster
Source: Alliance of Genome Resources curated wild-type expression

Genes expressed here (18):
- CG43102 (uncharacterized protein): (prepupal stage P3, RNA in situ) PMID:20851182
- Col4a1 (Collagen type IV alpha 1): (pupal stage P6, immunohistochemistry) PMID:12051824; (pupal stage P5, immunohistochemistry) PMID:12051824
- drm (drumstick): (prepupal stage P3, RNA in situ) PMID:20851182
- E(spl)m8-HLH (Enhancer of split m8, helix-loop-helix): (pupal stage, in situ reporter) PMID:10357942; (third instar larval stage, in situ reporter) PMID:10357942
- E(spl)mbeta-HLH (Enhancer of split mbeta, helix-loop-helix): (third instar larval stage, in situ reporter) PMID:14573519; (third instar larval stage, in situ reporter) PMID:14597202
- Exn (Ephexin): (prepupal stage P3, RNA in situ) PMID:20851182
- GEFmeso (Guanine nucleotide exchange factor in mesoderm): (prepupal stage P3, RNA in situ) PMID:20851182
- js (jiangshi): (adult stage, in situ reporter) PMID:35595239; (pupal stage, in situ reporter) PMID:35595239
- klu (klumpfuss): (adult stage, in situ reporter) PMID:10357942
- N (Notch): (pupal stage, immunohistochemistry) PMID:12051824
- nub (nubbin): (late third instar larval stage, immunohistochemistry) PMID:22079694; (prepupal stage P4, immunohistochemistry) PMID:21708143; 2 more
- odd (odd skipped): (prepupal stage P3, in situ reporter) PMID:30796048; (prepupal stage P3, in situ reporter) PMID:21708143; 5 more
- RhoGAP15B (Rho GTPase activating protein at 15B): (prepupal stage P3, RNA in situ) PMID:20851182
- RhoGAPp190 (Rho GTPase activating protein p190): (prepupal stage P3, RNA in situ) PMID:20851182
- RhoGEF64C (Rho guanine nucleotide exchange factor at 64C): (prepupal stage P3, RNA in situ) PMID:20851182
- trio (trio): (prepupal stage P3, RNA in situ) PMID:20851182
- Vav (Vav guanine nucleotide exchange factor): (prepupal stage P3, RNA in situ) PMID:20851182
- zfh2 (Zn finger homeodomain 2): (pharate adult stage, in situ reporter) PMID:24144920

Further genes annotated to more specific terms (1):
- Tmc (Transmembrane channel-like)

Structure: leg joint
Articulation of the leg. There are four highly-articulated joints per leg that are involved in walking (Feng et al., 2020), and simple hinged joints between the tarsal segments (Held et al., 1986).
Identifier: FBbt:00004645
Synonyms: adult leg joint; leg articulation
Parent terms: is a articulation; part of leg
Child terms with annotated genes: coxa-trochanter joint (1)
